Phenotype: cell induction variant
Species: Caenorhabditis elegans
Database: WormBase phenotype annotations
Description: Variations in a cell's ability to influence the fate of another cell (often of different developmental potential or ancestry via short range signaling).
Identifier: WBPhenotype:0000197
Parent terms: is a cell fate specification variant

Genes whose perturbation gives this phenotype (1):
- gut-2 (U6 snRNA-associated Sm-like protein LSm2): (allele) WB:WBVar00088522
